# MP_ABNORMAL_KIDNEY_APOPTOSIS

Organism: Mus musculus
Source: MSigDB 2026.2.Mm, Mammalian Phenotype Ontology

change in the timing or the number of kidney cells undergoing programmed cell death

Members (55):
Agtr2, Alms1, Bag6, Bcl2, Bcl2l11, C1qa, Ccni, Cd59a, Crim1, Dapk1, Dcn, Dnase1, Dspp, Fas, Fat4, Fen1, Fgfrl1, Fryl, Galnt3, Glis2, Gstz1, Hells, Hmox1, Hspa1b, Itga1,
Lama5, Lgr4, Lin7c, Lrrk2, Mafb, Mocos, Nfat5, Nos3, Notch2, Nox4, Osr1, Parp1, Pax2, Pkd2, Pkhd1, Polb, Pou3f3, Prkag2, Ret, Rrm2b, Sh3yl1, Smad3, Sostdc1, Tfap2b, Thbs1,
Tnfaip2, Trpv5, Umod, Wdr83, Zmym2

Exact source: MP:0011367
